Relations of Homo sapiens B4GALNT1 in curated interaction databases, through Pathway Commons

B4GALNT1 interacts with BRICD5 (BioGRID) [PMID 33961781]; BTNL2 (BioGRID) [PMID 33961781]; C1orf54 (BioGRID) [PMID 33961781]; CHRNA4 (BioGRID) [PMID 33961781]; CLEC12B (BioGRID) [PMID 33961781]; HLA-DQA1 (BioGRID) [PMID 33961781]; IL5RA (BioGRID) [PMID 33961781]; ITM2B (IntAct/BioGRID) [PMID 26186194, 28514442, 33961781]; LLCFC1 (BioGRID) [PMID 33961781]; PCDH20 (IntAct/BioGRID) [PMID 28514442, 33961781]; PCDHGA6 (BioGRID) [PMID 33961781]; PRG2 (BioGRID) [PMID 33961781]; PSCA (BioGRID) [PMID 33961781]; SCGB2A2 (BioGRID) [PMID 33961781]; SFTPC (BioGRID) [PMID 33961781]; ST8SIA4 (IntAct/BioGRID) [PMID 28514442, 33961781]; TCTN2 (IntAct/BioGRID) [PMID 28514442, 33961781]; TGOLN2 (BioGRID) [PMID 35696571]; TMED6 (IntAct/BioGRID) [PMID 28514442, 33961781]; TMEM106A (BioGRID) [PMID 33961781]; TRIM25 (BioGRID) [PMID 29117863].